GO term: regulation of transcription by RNA polymerase I
Species: Homo sapiens
Database: Gene Ontology annotations
Description: Any process that modulates the frequency, rate or extent of transcription mediated by RNA polymerase I.
Identifier: GO:0006356
Synonyms: regulation of transcription from Pol I promoter; regulation of transcription from RNA polymerase I promoter
Parent terms: is a regulation of DNA-templated transcription
Regulates: regulates transcription by RNA polymerase I
Child terms with annotated genes: negative regulation of transcription by RNA polymerase I (9); positive regulation of transcription by RNA polymerase I (36); regulation of transcription of nucleolar large rRNA by RNA polymerase I (15)
Aspect: biological process
Evidence codes: IBA biological aspect of ancestor; IEA electronic annotation; IMP mutant phenotype; TAS traceable author statement

Genes annotated directly (4):
- POLR2K (RNA polymerase II, I and III subunit K): involved in, TAS PMID:7651387
- BNC1 (basonuclin zinc finger protein 1): involved in, IBA; IEA
- PRR7 (proline rich 7, synaptic): involved in, IMP PMID:27458189; IEA
- POLR2L (RNA polymerase II, I and III subunit L): involved in, TAS PMID:8786124

Further genes annotated to more specific terms (41):
- ACTR6 (actin related protein 6)
- ATF4 (activating transcription factor 4)
- BAZ1B (bromodomain adjacent to zinc finger domain 1B)
- CARM1 (coactivator associated arginine methyltransferase 1)
- CREBBP (CREB binding lysine acetyltransferase)
- DDX11 (DEAD/H-box helicase 11)
- DDX21 (DExD-box helicase 21)
- DEK (DEK proto-oncogene)
- DHX33 (DEAH-box helicase 33)
- EIF2AK3 (eukaryotic translation initiation factor 2 alpha kinase 3)
- ERBB2 (erb-b2 receptor tyrosine kinase 2)
- ERCC6 (ERCC excision repair 6, chromatin remodeling factor)
- FLNA (filamin A)
- HEATR1 (HEAT repeat containing 1)
- IPPK (inositol-pentakisphosphate 2-kinase)
- LYAR (Ly1 antibody reactive)
- MACROH2A1 (macroH2A.1 histone)
- MACROH2A2 (macroH2A.2 histone)
- MAF1 (MAF1 negative regulator of RNA polymerase III)
- MARS1 (methionyl-tRNA synthetase 1)
- MTOR (mechanistic target of rapamycin kinase)
- MYBBP1A (MYB binding protein 1a)
- MYO1C (myosin IC)
- NOL11 (nucleolar protein 11)
- NOP53 (NOP53 ribosome biogenesis factor)
- NUCLEOLIN (nucleolin multifunctional protein)
- PHF8 (PHD finger protein 8)
- PIH1D1 (PIH1 domain containing 1)
- PWP1 (PWP1 homolog, endonuclein)
- RASL11A (RAS like family 11 member A)
- SF3B1 (splicing factor 3b subunit 1)
- SIRT7 (sirtuin 7)
- SMARCA4 (SWI/SNF related BAF chromatin remodeling complex subunit ATPase 4)
- SMARCA5 (SNF2 related chromatin remodeling ATPase 5)
- SMARCB1 (SWI/SNF related BAF chromatin remodeling complex subunit B1)
- UBTF (upstream binding transcription factor)
- UBTFL1 (upstream binding transcription factor like 1)
- UBTFL6 (UBTF like 6 (pseudogene))
- UTP15 (UTP15 small subunit processome component)
- WDR43 (WD repeat domain 43)
- WDR75 (WD repeat domain 75)
